Organism: Dictyostelium discoideum
Source: Gene Ontology annotations
Aspect: molecular function
Evidence codes: IBA biological aspect of ancestor; IEA electronic annotation

Genes annotated directly (2):
- fam63A (DUF544 family protein): enables, IEA; IBA
- fam63B (DUF544 family protein): enables, IEA; IBA

GO term: K48-linked deubiquitinase activity
Hydrolysis of a ubiquitin unit from a ubiquitinated protein linked via the Lys48 residue of ubiquitin.
Identifier: GO:1990380
Synonyms: K48-specific deubiquitinase activity; K48-specific deubiquitinating activity; Lys48-specific deubiquitinase activity
Parent terms: is a deubiquitinase activity
